Set: ZNF324
Species: Homo sapiens
Database: Harmonizome dataset JASPAR Predicted Human Transcription Factor Targets 2025
Description: zinc finger protein 324.  (NCBI Entrez Gene Database, 25799)
Link: https://ncbi.nlm.nih.gov/gene/25799
Set type: transcription factor
Association: target gene-transcription factor associations predicted using known transcription factor binding site motifs
Measurement: association by computational motif search

Genes (2500):
CRLF2, NECAB2, SDR42E2, H4C15, H3C7, IL38, FOXK1, SLC39A13-AS1, BAALC, FGF23, RNFT2, SPRING1, ATAT1, SVOPL, ACKR4, GOLGA6L1, CHAMP1, HOOK2, CTCFL, SERTAD2, HMGXB3, PRDM11, ASMT, SLC13A2, ENTPD7,
SLC38A1, TMEM236, CDH19, KRTAP10-11, KCNH8, ACMSD, PEDS1, SCARB2, TUBB, H2BC4, SPAM1, ENPP6, ZC2HC1A, VPS53, LHFPL3, KCNK15, SIGLEC15, VAMP7, YPEL4, HASPIN, TRIM6-TRIM34, SBF1, MAP10, CCL17, PLCE1,
PTMS, TFPI, CALB1, SH3D19, GOLGA6L6, GOLGA6L24, SLC38A3, NR0B2, DNAJB8, WNT8A, BRIP1, ST14, CIROZ, XAGE1A, CEMP1, DAND5, DOK5, CD9, AK1, PPY, GRIK5, ALDH6A1, LIN52, RPL39L, SDCBP2,
TTBK1, TAS2R31, CXXC1, NECAP2, RNF112, FAM25G, TBCK, KCNIP1, SPRR1A, DENND1C, MARVELD3, BBS2, ZNF395, SLC27A1, TAS2R46, SLC6A1, TENM3, SERPINF1, RNASE1, SPATA31D4, SPATA31D3, CDPF1, TREML2, TMEM72, SLC26A2,
PARVA, NAT8, TIGD6, OR4D6, GALP, GREP1, CLN3, C4BPB, CHD9, CD37, ETV7, PPAN-P2RY11, SETD7, RFC5, OR51A4, CLEC1B, CD1E, TRMT6, MS4A6E, DNAJC5, NANOS2, FAM117A, RFPL2, TOX4, STAC3,
KLHL33, NR2E3, LRRC2, CDH24, FRZB, PABIR2, PABIR3, RRH, SH2D3C, CCDC183, PHOX2A, SPRR1B, FMC1-LUC7L2, MEST, MED7, ZNF705G, RMND5B, RARB, CDK5RAP3, TSBP1, CD163L1, RAB21, AZIN2, SMIM46, MYO1A,
AHR, SOS1, HLA-A, ARID3C, GNB3, DNMT3L, KRTAP5-2, TRIM39-RPP21, MLST8, MT1B, RNF207, GJC2, IFIT3, PIMREG, CASC3, GOT1L1, MAP4K5, XRCC1, RUNDC3A, ZNF579, ERC2, NTNG2, HIGD2A, PDPR, LRRC66,
ADAMTS4, CREB3L3, TSPY10, KRT15, CYP2D7, IGFLR1, LRMDA, TFAP2E, CHORDC1, AIFM2, ULBP1, ZNF185, PCDHGC3, SPATA1, PRPS1L1, PPT2, VDAC2, LCE2D, UPK2, CCNDBP1, PLA2G4E, TAS2R43, TUNAR, BEST2, LCE1B,
OXER1, CNOT6, PRKD2, HLA-DOA, PHB2, EMG1, ZBTB42, MYL6B, CTBS, UBE2Q2, FBXL15, LCE2C, LCE2B, DUSP12, LINC02762, CADM3, GDNF, PHETA2, SLC25A37, TANK, MICALL1, OR56A4, CASP8, MSRB2, SLC25A21,
DHX34, DENR, KLHL24, SLC22A17, GALNT15, MYH14, CAMK4, MCEMP1, TMED8, RASSF3, COQ8B, CLASP1, TCEAL1, STEAP1B, MPG, PFN2, SAMD15, GPR75-ASB3, LGALS12, GALNT18, IL3RA, LUZP4, ZSCAN9, SGPP2, PCDHB11,
SNX9, OR4D5, SPATC1L, GCNT7, ZNF235, CFAP157, AWAT2, GNL3L, PEMT, ZNF761, MAVS, MTOR, LCN1, EVX1, BIRC3, GJD3, MMP9, SULT1C4, NR1H4, IRAK1, CALML3, TCL1B, MATN4, SNPH, WNT10B,
CXCR5, JPH4, NQO2, LDHD, DNAJB12, GALNTL6, ABCC2, NLRP2B, CCDC134, CCL27, MARVELD1, YWHAZ, CMC4, RPS7, LTC4S, ATP6V1C1, CYP26C1, PPP2R5D, SETD4, TACC1, ATP6V0E2, OR1D5, SATB2, SERPINA2, CRYAB,
ALPK3, IRS4, NDUFB8, NR1H3, UHRF1, FAM234B, ZNF460, NKPD1, FBXO40, ATP8B2, CRYBA4, MCMDC2, TAS2R38, OPRD1, MUC12, SH2D4B, PCDH15, PRAMEF26, ARK2C, SUSD3, HRCT1, SPAG7, ZNF502, PRIMPOL, DHRS1,
HIF3A, CPA6, STRN3, HAPLN4, NRSN2, MUSK, KRTAP10-8, APOC2, LAPTM4A, VEZF1, ZNF385A, MARK3, VTA1, PRSS21, PIRT, BUB1B-PAK6, FOXS1, WDR70, PEX12, MKS1, RBMX2, TYROBP, NBPF12, SMOX, COX5A,
HDAC5, ZFP42, ASB4, OR10X1, CEP41, PDZD2, ZNF341, CCDC185, ASTE1, KCND1, TERF1, PI4K2A, SCN2B, MAGI1, BATF, SCARB1, DST, BEND6, FXYD7, GOLGA6L10, LRRC74B, PDCD1, TMEM239, CLBA1, DNAH1,
TENT5B, AGXT, SPSB2, TEKT1, NEK11, SGK3, MOGAT3, CD44, STING1, GOLGA6L26, GYG1, RGS18, GPSM1, SPANXA2, OR8G3, GTF2IRD2B, TG, TTLL13, CRYBB3, GSX2, RPS21, EPSTI1, GHDC, C5AR2, EIF2AK1,
RUSC1, RIPPLY1, FAAP20, PPP1R12C, KATNB1, CDK8, CBLL2, OR1E1, MSANTD2, ZSWIM2, SIRPB1, HECA, STK38, LRRC8C-DT, NRM, C1QTNF1, OSBPL10, CARTPT, PPP3CC, TEX264, RAD52, CD200R1, TMSB15C, SCGB2A1, SPNS1,
RPP30, GRK2, METTL1, BAG2, IFNL3, MMP28, GPR132, S1PR4, LPP, CAV1, PDE4DIP, FXYD6-FXYD2, CRY2, ETFBKMT, LCTL, SNURF, KCNQ5, CPNE4, PRSS22, CDIPT, PTGS1, TLR2, RFPL4B, AURKAIP1, TMEM164,
ADGRA1, SPC24, DOCK3, CELF2, PILRB, OR52B2, MZB1, AKR7A2, SLC66A1, PPM1N, PLA2G10, DDTL, MDH1B, FASTKD2, KRABD4, OR52L1, AVPR1B, CEACAM6, LY6G6C, RCC1, MYO1E, OR2B3, UTS2, MACROH2A2, GTSF1L,
HIVEP1, IDH2, ALOX5AP, NECTIN4, TRIB3, XPNPEP2, GSDMA, AMIGO1, SNX15, CXCL10, CPSF4L, CCKBR, SELENOP, SMIM35, GPR119, SLC13A3, PRPH2, CCM2L, HOXA2, RBBP8, SPAG17, CIBAR1, PTPRF, CRADD, SPAG11B,
FBXL22, ZC3H14, SETDB2, AADACL3, ITPA, CYSLTR2, HOXC9, GOLT1A, NKX2-2, FOXG1, NUDT17, SLC30A5, IVL, MUCL3, MPZ, CEP164, SLC4A8, RACGAP1, MAN2B2, OR52E2, PHF20L1, MUC5AC, CPLX2, GZMA, CFAP73,
PRKCA, PNO1, FAM131C, GCLC, NDUFAB1, UGT3A2, ANK1, RFPL3, POLR1A, EREG, SNRNP48, CUTC, KLHL17, HINFP, YPEL2, SRFBP1, MYLK4, SCGB1D2, SPMIP10, POLL, LYPD6, NPIPA8, ARL4A, IL22RA1, MMADHC,
GAL3ST3, ZNF561, CYP2A6, PSMD1, PXDNL, SYNGR2, UTP4, MYL6, ARAF, PON1, FIP1L1, CA5A, FGF1, SLC18A1, TMEM225, GMPR2, JAKMIP1, H2AC11, CERCAM, ZNF461, PLEKHG6, OR10H2, NR5A2, FOLR2, PTAFR,
MIGA2, GOLGA8G, ATXN3, RTP2, CKMT2, RAET1L, COLEC12, PTK2, SPDYC, SDSL, TCF21, OR6A2, EIF3D, PIANP, SKAP1, ZMIZ2, UNG, SSC4D, ACSS2, PTGFRN, IFI27L2, CACNA2D4, RGPD1, GOLGA6A, NCAPG,
SLC25A15, EGFL7, TPGS1, PPIAL4E, ATRIP, SLC50A1, LYL1, ATP13A3, TUB, ACBD5, RBM3, FAM236C, CNN1, TYW1B, TSPO2, OR2S2, DEFB4B, SULT1A1, ADGRG3, KAT8, CA9, ANKRD30B, TOMM40L, ANTKMT, SULT1A2,
UCMA, SUPT20HL1, ABCC9, KRTAP29-1, XTBD1, TRPV5, BCL11B, DAD1, LRRC55, CHD9NB, HPCA, ANKRD40CL, WDR13, GZF1, TSPAN3, TRIM26, LIMK1, SIRPD, RPL6, OR2B8, RNF25, GOSR1, PRAMEF4, OTULIN-DT, WHR1,
CFAP221, OSBPL2, SLC22A14, ALOX12B, SCGB1D1, ACD, CA6, GNAI2, ZC3H12B, ZC4H2, HMBOX1, CMTM3, MOGS, DGKH, FASTKD3, AREG, CD27, NDUFA2, DISP3, SPATA31F3, LRRC19, RXRA, HBG1, POLR2H, PRAMEF6,
SUPT7L, MSS51, MPV17, CLINT1, PAPPA, PCDHB15, TMEM8B, RAB43, FAM24B, CDKAL1, ST3GAL3, RAB2B, CCT8L2, RASL10A, TSPAN33, SLC36A1, PSMB9, CYP27B1, MSANTD3, SMTNL2, ISLR2, OR2Z1, SPEM2, CNTLN, TUBG2,
TBC1D3K, TBC1D3G, TBC1D3E, MATCAP1, SLC9A2, ZDHHC12, CRYM, GPHA2, HOXA3, HMGB3, MINDY1, PRUNE1, LRRC37A3, ITM2C, MTCH2, CYP19A1, TMPRSS6, SH3YL1, TRNAU1AP, SEMA6C, ZNF514, ZNF2, ARHGAP15, OR10G6, PGPEP1,
SCGB2A2, APOL5, P2RY8, DCTN2, USP17L3, USP17L8, BCAR1, NAA11, ATG4D, HSPA12B, CPNE3, HPCAL1, OLFML1, GCDH, CYP1A1, GTF3C2, FLII, DNAJC28, LGALS3, TMEM102, SSX2B, EHF, KALRN, STYK1, SST,
LACTBL1, KAT7, FER, OST4, KMT5C, STK17A, LRRC53, RNASE7, TYK2, SLC7A8, CORO7-PAM16, CRYGC, ZNF660, REM1, SNRNP40, VPS25, CYP4F8, NOTCH2, SHISA5, ZKSCAN4, RADIL, CCNI, KCNJ6, TJP3, HNRNPCL4,
PRAMEF11, LMAN1L, DCUN1D3, ERI2, ZNF574, STAB2, MED12L, OR1E2, SYMPK, INSYN2B, KIAA0232, CATSPERG, CCDC120, ATXN7L2, POU2F3, ROCK1, ZC3H11B, MRPS21, IL11RA, TMEM125, ARRDC5, KDM4E, LOXL2, HTR3D, LALBA,
ENPP5, FAAH2, VMP1, FBLN2, IL25, HTR3A, FAM180B, NTMT2, SMIM29, SFRP2, LARP1, CUL1, ECT2L, IFT74, OR10AD1, MARS1, AZU1, SLC16A8, CHRNB3, MID1IP1, FKBP1B, WDCP, ANKRD34C, CHRM1, EPCAM,
SIGLEC1, MARCHF4, SLC22A11, CYP2A7, DGKA, ITM2B, CCNJ, TIRAP, TBC1D5, E2F4, NR4A1, NFAM1, SH2D5, RAB19, PATE4, GPR62, WFDC10A, AK2, SYBU, LASP1, OPN1SW, ABCC3, CLEC4M, NOP9, ALDH3A2,
UBE2B, CDKL3, PIKFYVE, RTP5, PSCA, MRPL49, FAU, KIF16B, SLFN12L, OGN, PPIL1, NOP10, ACE2, RNPS1, DUSP13B, TTC39C, FURIN, SKA2, ZNHIT3, TMEM171, PHF14, TPRX2, SERPINE1, D2HGDH, USP32,
CYP7A1, USHBP1, AP3S1, PRR35, CLPP, CUL9, H2BC18, ELANE, DMRT1, TMEM121, GUCA2B, CRABP2, TAGLN, TMEM109, SERPINH1, IFITM1, FBXO41, SBSN, SHLD1, IFNA16, AGPS, DRP2, NFE2L2, PLK1, LY75-CD302,
OR13H1, CAMK2N1, SORBS3, PARP10, BATF2, FASN, TCEAL7, MYL10, PTPRCAP, RASAL3, CTSG, CD209, ALG1L2, DNAH2, CFLAR, KLHDC7A, ARHGEF6, MCAM, GSX1, OR52W1, GPR50, NUDT10, TSKU, VCF2, TXNDC15,
ZPBP, TMEFF2, CCDC59, RHOXF1, CD7, MBD3L2B, RHBDF1, BAZ2A, SCAF1, SH2B3, ACTG2, ZNF296, COX7A2, PSTPIP1, ASPHD2, FLRT1, CFAP119, PHF20, SPRY2, NPEPPS, RIPOR1, EYA2, SPANXB1, WFDC10B, ZDHHC9,
CZIB, FNTA, KIZ, PTGES2, CAAP1, VWA3A, KRTAP25-1, ADAM2, ERC1, ANGPTL7, TEDC1, UMODL1, SPOPL, SCGB1A1, KCTD18, TRIP11, CNDP2, SPACDR, CD160, IL13RA1, FKBP2, MMAA, BECN2, GPRASP1, SLC30A2,
CYP4Z1, FNDC7, SPMIP8, POPDC2, DPYS, ETF1, FKTN, PAQR3, ZSCAN30, POLR1D, CYP2F1, SLC35A3, ERAP2, OR5P2, SLC9C2, MYZAP, SPTBN2, TMPRSS2, NIBAN3, SETDB1, ZNF726, RPP14, HTD2, HOXC4, XYLT2,
B3GNT6, CCDC136, PRAMEF33, NEU3, PCED1A, C1QC, SLC66A3, MS4A2, MPP2, AGFG2, TDRD5, SYT8, HRH2, CRHR2, NHP2, KRTAP10-7, MAGEA12, CSAG1, POSTN, MBD3L5, SLC17A2, GPRC5A, PJA1, OR6B1, RNF11,
KIRREL1, VSIG2, RASGRP3, EDN3, RAB6A, CCL16, PXYLP1, RIMBP2, S100A7, SHQ1, RSRC2, TEX13C, RBM39, DET1, ACSF2, ZNFX1, OR8K3, CIITA, TSPAN1, VIPAS39, TMEM221, PGA3, HEMK1, AKAP6, SMIM10,
CIMIP2B, CAB39L, RSL24D1, AKAP12, CARD18, TMED9, RBL2, TEX14, IGBP1C, RHPN2, SULT4A1, NXPE2, CARNS1, METAP2, TMT1B, PRR30, BRMS1L, SMIM42, MAP2K4, PRSS16, PVR, KRI1, SFTPA2, TGFBI, KLRD1,
AEBP1, MED12, APCS, ABHD5, GLTP, COA4, BTBD18, IQCK, KLHL1, CDK15, LINGO2, CANT1, SLC11A1, TARDBP, HPDL, VSTM5, GMIP, BAAT, SLC7A4, BBS10, GATA3, GRIA2, RHOD, CDH26, TINAGL1,
SPIN4, RBCK1, PLEKHM1, STON1-GTF2A1L, NDUFA9, AKAP3, GNA12, SPNS3, MC2R, NUTM2D, NUTM2B, NUTM2A, LINGO3, CRK, ACOX1, OSBPL11, NEURL1, TUSC3, TBC1D10C, XRCC6, HTR3E, RAMP2, SPATA17, PRX, SLFNL1,
KIF1C, LCE1F, NEDD9, CLTRN, SCGB1D4, TRPM2, TEKT2, NFILZ, S100A6, SPON2, METAP1, FAM170B, CTSE, LYVE1, FAM240B, CAMKK1, ANLN, SIPA1L1, TNFAIP8, TDRD12, EML2, FAM135A, FOXD4L1, C1QTNF5, STX18,
SEC14L6, TAC3, DOK7, SPRR3, TBC1D8B, TPH1, RPL10L, ABHD18, IFT70A, ANKRD27, TAF1C, WDR31, KLK12, TMEM120A, CNTNAP4, ARMC10, GLS2, GZMB, VXN, RTP4, PLPP6, HCK, CCDC171, IL17D, TSPAN10,
RHBDD2, OR2G2, CD274, NLGN4Y, ATG4C, ANXA8L1, TFAP2D, ANKRD60, UQCRHL, KLF10, FBP1, NEIL1, RNF225, LYPD3, IL17RC, MIPEP, CLEC4G, ISOC1, TMPRSS12, NOL3, SNAP29, MID2, GDF15, ATE1, RSU1,
PCSK5, DAO, ZNF354C, CCNT2, ITGB5, DCANP1, OTOP1, ADCYAP1, IL36G, LY6E, PHF12, PSME1, LEUTX, ADSL, LTK, KCNIP3, KRTAP19-8, ACTRT1, TPD52, KCNC1, UBOX5, UHMK1, FAM110B, GCNT1, SMIM33,
TBCB, MOBP, TRIM75, COL10A1, SLC71A2, DDX41, IL20RB, LTA, THADA, NKG7, TRIM63, TMED10, DRD2, CD36, EEF1AKMT3, HINT3, TOP3A, RGL4, SPATA31C2, NEFL, OR51B2, SCAMP1, TXNDC2, CAMLG, CACNG8,
OR1J1, MSN, CYP2J2, SRY, GAS2L2, TRIM64B, LRIF1, ZNF616, NPNT, KANSL3, FER1L5, ABCC4, NANOS3, ABCF1, CCR3, CT83, LOX, GARS1, FUT8, TAS2R1, NEDD8, NEDD8-MDP1, DNAAF3, MRPS30, RPE,
IMPG2, SLC5A8, CCDC149, PARP9, AMN1, FOLR3, PIAS3, GNS, TBC1D30, FRMPD1, GIPC1, CIMAP1C, VAV1, DIPK2B, HMCES, GAP43, PIH1D2, RAB34, MINDY4, IFI27, TACR1, CLSTN1, TSPO, SOX14, PI4KA,
C4BPA, SYDE1, DSPP, RGS9BP, TMEM208, BCORL1, CDH17, AMN, TMA7B, CCAR2, OR2B2, RNASE3, ASIC1, DEFB129, PDE4C, ERCC6L, SDCBP, RIC8B, STMN4, EAF1, AHSA1, CYB5B, CCDC107, NUDT16, MT1M,
SPAG5, ZNF747, FDPS, GABRP, OR8K5, PSMD4, ERBIN, TRAPPC2L, MYOZ2, GMCL1, PABPC1L2A, PRB3, NLRP4, HDAC2, IL37, SOD1, CENPS-CORT, TARM1, NCAM1, PLA2G3, DESI2, FOXP3, RMC1, RAB6B, TIFAB,
DCAF6, LRRC72, NAA40, EIF5AL1, PECR, SPATA6L, MAFF, TMEM91, EBF4, KNL1, BTBD17, APCDD1L, LCT, OXA1L, GPRIN1, MTX2, PRCD, FOXD4L4, KDM1A, TEX46, LAMB1, MXI1, IL27, LIM2, ZNF821,
ADAM15, TPSG1, FOXD4L3, MSI2, GPR75, GPBP1L1, GJB2, NPSR1, HLA-DQB2, FAM131B, MINK1, PNPT1, CPNE5, NPPC, NBPF3, SLC48A1, LBP, NOC2L, FEZ2, LEPROT, ZNF600, SYTL1, RERE, SPRR5, DPF1,
TACR2, EMC1, SPSB1, IL9R, OR52H1, CRTC3, RAPGEF2, COG6, OR10Q1, RPL15, CORIN, FGF20, PKN3, VPS26A, DCAF4L1, MTMR4, ANTXR1, MYOZ3, KCTD2, ZNF892, TP53I3, LECT2, TRAPPC2, OFD1, FAM90A1,
PIK3CG, CELA2B, PAX2, OR52K1, TRPV3, DPH1, HIP1R, BGN, USP43, FPGS, KCND2, APPBP2, LDB2, POTEB3, ZBTB7B, CD8A, KRT82, FHL5, THRAP3, ESD, TMEM134, FILIP1L, CCDC12, C1QA, VSIG4,
MRTO4, PSMF1, LRRC74A, CD151, CTNND1, CUL7, SEPTIN9, ABHD17C, PAFAH2, PRNP, DYDC1, OR8A1, ARMC8, TRAPPC9, MND1, ALPL, WDR72, RAD9A, CD70, SUV39H1, PCSK4, GOLT1B, RECQL, NFIA, MGAM2,
NOX5, ANKRD42, DTD1, FCN3, RNF138, TCEAL2, CCL5, BCR, APOL1, SUMF1, SLC10A6, MBD4, CLSTN2, SH2D2A, H1-8, OR10H4, CCNYL1, SCYGR4, ARHGEF40, AIF1, KRTAP9-7, PNKD, UBB, MMP13, ARMC5,
CNPY3, PVRIG, PHGDH, LAPTM4B, COLEC11, NCKAP1L, CARD11, DEFB115, MDFIC, UNC13B, CHRDL1, EFEMP1, FOXD4L6, OR56B2, PPP1R3D, CEP20, ZNF391, TMEM14A, FA2H, BPIFB2, SHOX, RHD, HHAT, ZBED1, OR4F17,
ARL13A, ZNF699, MOCS1, CEACAM21, PIGR, ADH6, ALDH3B2, SLC25A42, RNASEK, OR4F15, TSSK4, SERP2, BOLA3, LAMC2, CIMIP1, LPAR2, REEP3, JMJD1C, TLR9, TTLL4, MYEOV, CCNB1, PLOD1, SULT1A4, SULT1A3,
GYPC, ODF1, OR51S1, RNF144A, DSTYK, ARSG, SEMA4A, OR4N2, CALHM2, GFRA4, ANO2, LGALS7B, ATG7, WDR5, PCMTD2, SMAD3, S1PR5, AMIGO3, CCDC180, OCM, NHERF2, VIL1, AGAP6, ADAMTSL2, TMPRSS4,
OR13G1, OSCAR, NDUFA3, CISD1, IZUMO1, AKR7L, ATP6V1C2, CLVS2, BRCA2, KLHDC2, SHBG, RXRB, LAX1, TAS2R50, MEA1, MFAP3L, FKBP9, PLEKHF2, FGF13, GABRG1, RRAS, IGFL3, WNT3, WNT9B, OR7E24,
NRIP2, HCRT, RBM15, ECEL1, CALML6, SBF2, ERICH4, BMPER, LYZL2, LANCL2, ICAM3, OR6X1, B4GALT4, SLC37A1, LDLRAD2, SHOC1, GGT5, CASP8AP2, PSMB8, RHOF, ZNF25, RPUSD2, SIRPB2, UACA, HECW1,
IZUMO1R, ZAR1L, SHC1, RMDN1, ZFAND3, MFSD6, CD247, RELT, MAGEB4, DLG1, GFUS, TSHZ1, ZNF575, TRIM54, ASPRV1, HMHB1, LCK, HSD3B7, MPO, NCAPD2, SLC25A2, PDE4A, MARCHF5, TMEM123, CMTM7,
PRAMEF7, SLCO2B1, TRIM49D2, EXO5, NIPAL1, SLC9A4, LCN2, DEFA1B, DEFA3, DEFA1, MED4, CLEC4E, NBEA, CCS, ARID5A, CDK5, HIGD1C, ARRB2, RP1L1, CRISPLD1, ZNF606-AS1, DDX19B, AARS1, EED, SLC23A1,
PLEK, NUPR2, CTNNBIP1, ANKRD66, CCER1, FAM47C, GP1BA, MPEG1, PNN, SYNE2, PARVG, RMI2, ZNF384, CITED1, DPEP1, HPR, IL3, APEX2, KRTAP5-11, SET, SEC13, PRC1, EWSR1, OR5B2, MEP1B,
DND1, MYLK2, SLC39A2, MFSD8, IDH1, SMIM22, SEPTIN12, ZNF83, KRTAP3-1, NPC1L1, LSMEM1, CFAP20, POGZ, APH1A, ARID3A, ZNF723, ZNG1F, TMEM207, TTF2, RBM47, STK36, HEATR6, IL4, SPMIP11, RBBP6,
TRAPPC12, BRS3, KRT23, ELP3, TMEM185A, ADGRE1, SLCO4C1, MYH10, ZNF143, DNAH6, ZNF891, ZNF10, LYRM1, AGXT2, SCHIP1, MARK1, NAALAD2, RNF169, INMT, CCDC148, PKP4, RASGRP4, FAM50B, ARSA, GARIN6,
MREG, SLC6A20, NOC3L, EXTL3, PACS1, RPS5, AMBP, DCUN1D5, PYCR3, ACCS, WDFY2, HSP90B1, HIGD1B, SLC35F6, ADIRF, TBC1D10A, COL4A1, LMAN1, TASL, EPHX1, FBXL13, OR51D1, GRIN2A, VAT1L, NVL,
GNG11, CFAP299, ADO, TTC29, DUXA, AMIGO2, HS3ST3B1, ACVR2B, CAPN11, GNG14, SSTR4, NAGA, CPLX4, PPP3R2, MAGT1, CEACAM19, SNX12, COA1, TMEM14C, MALL, DEFA6, AP1M2, SIGLEC6, PARS2, MAP3K11,
RFX4, MTMR11, MMP24OS, GSDMC, PRDM7, RPS9, FABP1, HINT2, SLC30A3, DNAJC5G, KLHL29, ISLR, TMEM52B, CNTNAP1, SLC39A14, ZDHHC2, TOM1L1, EVA1B, IL17B, ANKZF1, ATG9A, KCNS1, KRT78, ITGA9, IFI16,
RHCG, ZSCAN10, HERPUD1, IL36RN, RPL38, CSK, SNORC, MRPS27, CYP11B2, TAS2R30, VNN2, PDCD4, GPX4, PGCKA1, MRPL30, GNA15, TRABD2B, ZNF483, DUSP13A, SLIT3, DGCR6L, NAB1, PDHB, DUSP28, FREY1,
CCL11, API5, COX6A1, NUTM1, ATP5PD, TNK1, NFATC4, LRRN4CL, NUDT13, CACNA1S, DUT-AS1, CSF2RB, ANO5, FZD4, POMGNT1, DNPEP, SLC35F4, SMIM31, ATP6V1H, TBC1D22B, FEM1C, GNRH2, PIGU, AGA, S100A9,
BBS5, UQCC3, ADCK5, EFCAB7, IZUMO2, BTAF1, MAMLD1, MKRN2OS, RESP18, SFXN5, NPHP1, CHST14, NSDHL, PILRA, GOLGA8R, GOLGA8O, RHBDL1, ADRA2B, RIN2, TAL2, UBA5, PIAS4, NME8, TMEM256, SYNDIG1,
PDHX, EXOC3L4, KRTAP15-1, AEN, SCUBE2, DHRS11, CCDC159, SF3B5, CCNY, FAAP24, STT3B, NMBR, CAVIN3, NDUFB4, GRAMD1B, NLRP10, ENPP4, PKNOX1, LY6G5C, PIK3IP1, MMP3, REEP4, SKIC8, CNGA3, PKP3,
SMIM15, CARD8, CHEK1, ALDH1A2, MEIOB, LGI4, CCDC198, APOC1, DAGLA, TBXT, MOSPD3, CD74, RBM34, DBX1, MAGEA11, SLC2A11, SLC6A8, NR2F2, CTNNBL1, AKR1A1, MSX1, NOAZFP, HOXA7, CCR5, FMO3,
AMOT, OR51M1, FYB1, SRSF4, PDE1A, RUNDC3B, HIF1A, OCM2, PSMB11, PSAT1, SPATA19, PHF3, HOXA6, MFAP2, KIAA2012, POU5F1B, RAB3C, LGALS9C, CST2, BMP3, KEL, SOCS6, SPMIP1, EGFR, VKORC1L1,
ABCC10, SMARCAL1, IGSF6, EBLN2, CLDN22, KRT7, PRRG3, PRAM1, EZHIP, ALG2, SEC61B, PHYHD1, RCAN1, UBE2D1, SLC4A1AP, PMS1, PHIP, SAMD3, TMEM200A, PIGH, NUCB1, NEK9, RPL4, ZNF362, LINGO4,
FLACC1, SIAE, GUCA2A, TENT5C, TRIM64, BRDT, TAS2R41, TNFRSF1B, GPR180, SNX21, TNNC2, GPR37, SLC18A2, MRPL53, DOP1B, G6PC2, UGT1A3, TMPO, PRDX4, OR2T8, GOLGA8K, ROBO2, GSG1, PLPBP, HNRNPF,
OR7G1, ZCCHC4, SYNE4, ESPL1, OR4A16, CERS6, SLC4A9, TPRG1, EVPL, SMAP1, DHX9, USP35, KCTD21, RGS4, BCL11A, EEF2KMT, TTR, GGTLC3, KCNH1, CYP4F22, ZNF112, DSE, SCYGR6, REP15, ZNF678,
RNF139, MGME1, KCNJ16, PTER, AURKB, EPX, BRSK1, CHST12, SNX5, EPN2, SDHD, RRP15, USP24, TENM2, CYP24A1, PTRH2, SLC38A5, UGT1A4, OR5C1, ZNF286A, EPS8L3, PLS1, VPS16, DENND10, HGH1,
NSUN5, OR52I2, ZNF469, FFAR2, ZNF546, HELLS, RIPPLY3, SH3BGRL2, POLGARF, UNC45B, APOBR, HNRNPM, TAC4, ZNF799, NAT9, SLC38A12, SLC28A2, LRRC8C, PTPN11, LRAT, GIGYF2, ZNF609, MEGF9, FANCG, PNRC2,
SBNO2, CDH20, SLC24A3, CRISP3, AMER3, MTERF4, FAM151A, BCKDHB, REELD1, CLDN3, ERICH6B, TPBGL, ARHGEF26, TOP6BL, PTH2R, HHIPL2, SIGLEC12, FEM1B, CSNK1A1L, MAGEA9B, KLHL28, LCAT, OR51Q1, CELF3, TIMM29,
ACAP1, TMEM119, OR51V1, LMNB1, SYN3, CCDC73, PCK1, CALU, MAGED4, MCTS2, MYO3A, PGLYRP2, FHL2, CLCF1, MYRFL, NUP107, ZNF14, ANKK1, MEGF8, MRGPRD, FRMD3, ZFP3, LAMP2, ATP5PB, CHRNA5,
NFE2L3, TNFAIP1, IFT20, MON1A, ZNF672, ACSM4, NECTIN2, ACTL10, SLC12A3, RBPJ, HOXB2, STOM, UGT2B11, SLC35G3, MYBPHL, RPL34, DCLRE1B, SCN1A, VAC14, TRAT1, VMA22, CHST10, SYNGAP1, NGDN, MT4,
NME4, RNASE2, CCL23, IL21, TRPC5, RTL4, RAB4A-AS1, FGF12, PRSS53, MRPS6, CYTH2, ZNF7, PLAC1, QRICH1, DCAF5, EDDM3A, CYP1B1, TMEM87A, CD300A, ITSN1, SLC2A5, CHST7, SERPINA6, HMGCL, ADGRL3,
MAGIX, PHOX2B, PITX2, ADAMTS19, PAAF1, CETN1, GNLY, GPR157, LNX1, COX8A, FUT3, TP53TG5, RBAK-RBAKDN, SLCO5A1, NPM2, OR1R1, SOCS4, CRTAP, FBXL18, CTXN3, SPRTN, SAXO2, EFL1, MSH2, IL17RE,
OSBP2, FLNA, PPP1R36, PNMA8A, HEXIM1, GTF2H2, CLDN20, PIP4K2B, PHF5A, TAAR6, SYNPO2L, NOPCHAP1, HECTD2, FASTKD5, IFIT1, GBP4, RPL11, MUC2, DNAJC9, ODF4, WASHC3, EPHX4, PXK, ARMCX1, PVALEF,
CEP85, CAVIN1, PTP4A3, EEF2, GRIP2, NUMA1, WTAP, TAF2, CYP4F11, IL17RB, TBX4, YJU2B, KSR2, KRTAP6-2, AIFM3, VILL, OAS1, SYT12, ARX, PRPF4, CDC26, GNL3, IKZF1, PDGFA, LSM12,
SPRY4, HOXB3, HOXB6, JUN, TAFA5, ZC3H15, ZNF705B, VWC2, KNTC1, AGER, LTO1, PTGIS, LENEP, CSTF2, SLFN12, STRADB, ACTBL2, ZBED2, GPR155, CLEC16A, NEK1, COX7B2, ZNF586, TMEM14B, HTR1B,
PCDHGC4, TAS2R13, ACTG1, USP17L2, SMTN, GCGR, FUNDC1, DIXDC1, NDUFB10, CWC22, PRKCG, CLRN2, ATP1B4, ZNF593, MYSM1, ECHDC2, SYCP2, SCN4A, BLM, OTUD1, OR2A12, POU6F1, SYT15B, USP8, MROH9,
PPCDC, WDFY4, ATP2B4, FAM13C, SPATA31C1, MINPP1, ITGA8, HILPDA, KRABD5, PLA2G4B, ATP13A4, CPA5, ODAPH, NUP205, NOVA1, CLPTM1L, FTCDNL1, IGFBP5, XKR3, TTK, ANXA4, BASP1, UCP3, PDAP1, RSPH6A,
BUD31, ZNF22, RNF122, TMEM156, SLC44A3, PRMT6, PALD1, PDK2, IGLL5, CSMD1, TMEM74, MT1E, STARD6, PLCD4, SMCP, SYCP2L, CEBPE, FTSJ3, SLA2, MBD5, VTI1A, MAP2K5, CCL15, CACNG4, AKR1E2,
EIF1, CAMKK2, PSMA6, OR2B6, SLC15A5, LPAR4, FAM133A, MRPL14, SSTR3, FOXE3, OR1L8, MGAT5, OR9Q1, MGST1, CHEK2, PDS5B, PRDM10, SYT10, TOR4A, PDHA1, DCD, TOPAZ1, MAGEC1, CEACAM4, RNF151,
NCS1, ZNF320, NUDT9, COX8C, NTRK1, SPZ1, RGS7, HSD17B7, CALR3, MMACHC, CENPVL1, SLC16A11, OR6F1, TGM7, RNF31, FABP9, BRI3BP, OR2T11, INTS9, TONSL, SIGMAR1, SYNC, NTS, BEST1, SMCO2,
NENF, PCDHGB3, ITCH, ALKBH7, NMU, LAMA4, NUS1, FAM221B, MTMR9, POLR2I, YTHDF3, OSTF1, STARD3, MTMR1, KCNJ13, RAX2, RPRD2, KLHL8, ZBED3, ACOT9, ZNF415, HCAR3, HCAR2, MCF2L, ZNF76,
SPEGNB, SIRPG, XAF1, RBX1, FAT2, SLC14A1, TELO2, ANO7, PGRMC1, BICRAL, EDN1, TAS2R10, EDDM3B, CCL22, ALDH3B1, RAD51AP1, DNAJA3, TGM2, KDELR1, DPH5, GFOD2, DHRS7, TOPBP1, MOGAT2, ST8SIA3,
TBC1D1, CCDC6, UROC1, GNMT, CSF2, TMEM275, ANKRD52, MPPE1, HES3, CALD1, CNRIP1, STK38L, RHOBTB3, BCL3, CD46, NUDT19, PTPRD, A3GALT2, PLEKHM3, MAGEA1, GPD1, CCDC74A, ASCL1, LIN7C, GPNMB
